# bronchial artery

Organism: Mus musculus
Source: Alliance of Genome Resources curated wild-type expression
Aspect: anatomical structure

Genes expressed here (3):
- Ecscr (endothelial cell surface expressed chemotaxis and apoptosis regulator): (TS28, immunohistochemistry) PMID:19416853
- Eln (elastin): (TS27, RNA in situ) PMID:15900406
- Pdgfa (platelet derived growth factor, alpha): (TS28, knock-in reporter) PMID:25166724

Identifier: EMAPA:18608
Parent terms: is a lung vascular element; is a artery
